posterior neuron migration variant
Caenorhabditis elegans, WormBase phenotype annotations

Any variation in the orderly movement of neurons along the posterior axis of the animal(abolished, misdirected or incomplete) compared to control.

Identifier: WBPhenotype:0001520
Parent terms: is a neuron migration variant; is a posterior cell migration variant
Child terms with annotated genes: CAN cell migration variant (11); ALM migration variant (10)

Genes whose perturbation gives this phenotype (5):
- 21ur-15162 (ncRNA): (allele) WBPaper00038522
- 21ur-7314 (ncRNA): (allele) WBPaper00038522
- dpy-14 (Nematode cuticle collagen N-terminal domain-containing protein): (allele) WBPaper00067166
- homt-1 (Alpha N-terminal protein methyltransferase 1): (RNAi) WBPaper00004615
- sfrp-1 (NTR domain-containing protein;Secreted frizzled-related protein 1;Secreted frizzled-related protein 5-like): (allele) WBPaper00038522

Further genes annotated to more specific terms (14):
cam-1, ced-10, ceh-10, cfz-2, cwn-1, cwn-2, egl-20, mom-5, rac-2, sax-3, sdn-1, unc-39, unc-73, vab-8
